# GDP-D-glucose phosphorylase activity

Organism: Arabidopsis thaliana
Source: Gene Ontology annotations
Aspect: molecular function
Evidence codes: IBA biological aspect of ancestor; IDA direct assay; IEA electronic annotation

Catalysis of the reaction: GDP-alpha-D-glucose + phosphate = alpha-D-glucose-1-phosphate + GDP.

Genes annotated directly (2):
- VTC2 (GDP-L-galactose phosphorylase 1): enables, IDA PMID:18463094; IEA; IBA
- VTC5 (GDP-L-galactose phosphorylase VITAMIN C DEFECTIVE 5 (VTC5)): enables, IDA PMID:18463094; IEA; IBA

Identifier: GO:0080048
Synonyms: GDP:glucose-1-phosphate guanyltransferase activity; glucose-1-phosphate guanylyltransferase (GDP) activity
Parent terms: is a guanylyltransferase activity
